Organism: Bos taurus
Source: Gene Ontology annotations
Aspect: biological process
Evidence codes: IEA electronic annotation

Genes annotated directly (1):
- ASCL3 (achaete-scute family bHLH transcription factor 3): involved in, IEA

GO term: sensory epithelium regeneration
The regrowth of a sensory epithelium following its loss or destruction.
Identifier: GO:0070654
Parent terms: is a epithelium regeneration
